postsynaptic neurotransmitter receptor internalization
Gallus gallus, Gene Ontology annotations

A receptor-mediated endocytosis process that results in the internalization of a neurotransmitter receptor from the postsynaptic membrane endocytic zone into an endocytic vesicle.

Identifier: GO:0098884
Synonyms: postsynaptic neurotransmitter receptor endocytosis
Parent terms: is a vesicle-mediated transport in synapse; is a regulation of postsynaptic membrane neurotransmitter receptor levels; is a neurotransmitter receptor internalization; is a postsynaptic endocytosis
Aspect: biological process
Evidence codes: IBA biological aspect of ancestor; IEA electronic annotation

Genes annotated directly (4):
- AP3M1 (adaptor related protein complex 3 mu 1 subunit): involved in, IBA; IEA
- AP2B1 (adaptor related protein complex 2 beta 1 subunit): involved in, IEA
- AP2M1 (adaptor related protein complex 2 mu 1 subunit): involved in, IBA
- MYO6 (myosin VI): involved in, IEA
